Gene list: Transcriptional Regulation By Small RNAs R-HSA-5578749
Species: Homo sapiens
Database: Enrichr library Reactome 2022
Set type: genes taking part in a curated pathway
Resource: https://reactome.org/download-data

Genes (76):
H2BC12L, POLR2G, H2BC4, NUP62, POLR2J, POLR2F, H2AC14, H2BC14, AAAS, H3-3B, POM121, H2BC5, NUP43, NUP98, POLR2D, SEC13, H2BC11, POLR2K, NUP160, H2BC9, H2AC4, H3C13, NUP88, H2AC20, H2AJ,
POLR2I, SEH1L, NUP188, H2AX, NUP210, NDC1, POM121C, NUP93, H3C7, H2AC19, IPO8, RNASE7, RANBP2, H2BC13, NUP155, H2BC3, NUP54, NUP35, POLR2B, NUP214, H2BC17, H2AZ2, NUP205, NUP37, NUP153,
H2AC6, H2BC21, NUP133, NUP50, POLR2A, RAN, POLR2L, NUP85, AGO1, NUP42, H2AB1, H2BC15, AGO2, H2AC7, TNRC6A, NUP107, POLR2H, H2BC12, POLR2E, H2BC1, TPR, H2BC26, H4C15, H2AZ1, NUP58,
POLR2C
